TORC1 complex assembly
Mus musculus, Gene Ontology annotations

The aggregation, arrangement and bonding together of a set of components to form a TORC1 complex.

Identifier: GO:1905669
Synonyms: nutrient sensitive complex assembly; nutrient sensitive complex formation; rapamycin and nutrient-sensitive TOR complex assembly; rapamycin and nutrient-sensitive TOR complex formation; TOR complex 1 assembly; TOR complex 1 formation
Parent terms: is a protein-containing complex assembly
Aspect: biological process
Evidence codes: IDA direct assay; IEA electronic annotation; ISO sequence orthology

Genes annotated directly (2):
- Pih1d1 (PIH1 domain containing 1): involved in, IEA; ISO
- Traf2 (TNF receptor-associated factor 2): involved in, IDA PMID:28489822; IEA; ISO
